# RNA polymerase II transcription regulator complex

Organism: Caenorhabditis elegans
Source: Gene Ontology annotations
Aspect: cellular component
Evidence codes: IBA biological aspect of ancestor; IDA direct assay; IEA electronic annotation; IPI physical interaction; NAS non-traceable author statement

A transcription factor complex that acts at a regulatory region of a gene transcribed by RNA polymerase II.

Genes annotated directly (22):
- glp-1 (glp-1/Notch intracellular domain): part of, IDA PMID:10830967; IEA
- gtf-2F2 (General transcription factor IIF subunit 2): part of, IEA
- ceh-20 (Homeobox protein ceh-20): part of, IDA PMID:16421192
- lag-1 (Suppressor of hairless protein homolog): part of, IDA PMID:10830967
- unc-86 (Transcription factor unc-86): part of, IDA (has input mec-3) PMID:10899123; IDA PMID:9735371; IBA
- cebp-1 (CCAAT/enhancer-binding protein homolog 1): part of, IDA PMID:26484536
- hlh-4 (Helix-loop-helix protein 4): part of, IPI with hlh-2 PMID:19632181; IBA
- egl-44 (TEA domain-containing protein;Transcription enhancer factor-like protein egl-44): part of, IPI with yap-1 PMID:23396260
- fos-1 (Transcription factor fos-1): part of, IPI with fos-1 PMID:23437011
- mab-5 (Homeobox protein mab-5): part of, IDA PMID:16421192
- lin-12 (lin-12/Notch intracellular domain): part of, IDA PMID:10830967
- ets-4 (Transcription factor ets-4): part of, IDA PMID:26484536
- aha-1 (Aryl hydrocarbon receptor nuclear translocator homolog): part of, IDA PMID:17628356
- sel-8 (Protein lag-3): part of, IDA PMID:10830967
- mec-3 (Mechanosensory protein 3): part of, IDA (has input unc-86) PMID:10899123; IDA PMID:9735371
- hlh-2 (Helix-loop-helix protein hlh-2): part of, IPI with hlh-4 PMID:19632181; IPI with WB:WB:WBGene00001950 PMID:9187144
- dpl-1 (Transcription factor dpl-1): part of, NAS PMID:19123269; NAS PMID:26772748
- efl-2 (Transcription factor efl-2): part of, NAS PMID:19123269; IBA
- cky-1 (PAS domain-containing protein cky-1): part of, IDA PMID:17628356
- yap-1 (Yes-associated protein homolog 1): part of, IPI with egl-44 PMID:23396260
- hlh-3 (Helix-loop-helix protein 3): part of, IPI with hlh-2 PMID:9187144; IBA
- efl-1 (E2F/DP family winged-helix DNA-binding domain-containing protein): part of, NAS PMID:26772748; IBA

Genes annotated directly: part of, IBA (11):
- ceh-18 (Homeobox protein ceh-18;POU domain protein)
- ceh-6 (Homeobox protein ceh-6)
- efl-3 (Transcription factor efl-3)
- hlh-14 (Helix-loop-helix protein 14)
- mxl-1 (Max-like protein 1)
- mxl-3 (Protein mxl-3)
- nhr-25 (Nuclear hormone receptor family member nhr-25)
- nhr-258 (Nuclear Hormone Receptor family)
- nhr-3 (Nuclear hormone receptor family member nhr-3)
- nhr-38 (Nuclear receptor domain-containing protein)
- unc-55 (Nuclear hormone receptor unc-55)

Further genes annotated to more specific terms (61):
B0336.13, bro-1, cdk-7, cec-10, cyh-1, daf-14, daf-3, daf-8, gtf-2A2, gtf-2E1, gtf-2E2, gtf-2F1, gtf-2H1, gtf-2H2C, gtf-2H3, gtf-2H4, gtf-2H5, let-49, lin-35, mdt-17, mdt-18, mdt-20, mdt-31, mdt-4, mdt-6,
mdt-8, mnat-1, nfya-1, nfya-2, nfyb-1, nfyc-1, pop-1, pqn-51, pygo-1, rgr-1, rnt-1, sma-2, sma-3, sma-4, sna-1, taf-1, taf-10, taf-11.1, taf-11.2, taf-11.3, taf-12, taf-13, taf-2, taf-3, taf-4,
taf-5, taf-6.1, taf-6.2, taf-7.1, taf-7.2, taf-8, taf-9, tag-68, tbp-1, xpb-1, Y54E2A.8

Identifier: GO:0090575
Parent terms: is a transcription regulator complex; is a nuclear protein-containing complex
Child terms with annotated genes: transcription factor TFIIH core complex (5); transcription factor TFIID complex (20); transcription factor TFIIA complex (3); transcription factor TFIIE complex (2); transcription factor TFIIF complex (2); transcription factor TFIIH holo complex (9); core-binding factor complex (2); CCAAT-binding factor complex (4); MBF transcription complex (1); Rb-E2F complex (3); core mediator complex (10); transcription factor TFIIK complex (2); heteromeric SMAD protein complex (7); CSL-Notch-Mastermind transcription factor complex (3); beta-catenin-TCF complex (2)
